# MP_ABNORMAL_MYOCARDIAL_FIBER_MORPHOLOGY

Organism: Mus musculus
Source: MSigDB 2026.2.Mm, Mammalian Phenotype Ontology

any structural anomaly of the terminally differentiated, non-proliferative, cardiac muscle fibers, the multinucleated muscle cells of the heart

Members (192):
3425401B19Rik, Aars1, Abca5, Abcc9, Abl1, Acadm, Acadvl, Ackr3, Actc1dt, Agtr2, Akap12, Akt1, Alpk3, Asl, Asxl3, Ate1, Atp13a3, Atpaf1, Bag3, Bag5, Bcar1, Bcl2l13, Bcl6, Bin1, Cacna1c,
Cacna1h, Calr, Cap2, Casq2, Cav1, Cav3, Cdh2, Cdkn1b, Chchd10, Chd2, Chd4, Clu, Cmtm3, Cmya5, Cox14, Cpap, Csrp2, Csrp3, Ctnna3, Ctsl, Cxadr, Cybb, Cyp11b2, Ddr2, Des,
Dguok, Dmd, Dnm1l, Dsg2, Dtna, Dusp14, Dusp8, Ecsit, Egfr, Emd, Epo, Erp44, Esr2, Fam120b, Fancl, Fgfr2, Foxm1, Fxr1, Gaa, Gas2l3, Gata5, Gpld1, Gt(ROSA)26Sor, Hadhb, Hbegf,
Hdac2, Hey2, Hif3a, Hopx, Hsd11b2, Hsd17b7, Idua, Ier3, Ighmbp2, Itpa, Jarid2, Jph2, Jup, Kcnj8, Klf15, Kras, Lama4, Lamp2, Large1, Lemd2, Lep, Lepr, Lmna, Lmod2, Lrrc10,
Ltbp4, Lztr1, Map1s, Marveld2, Med30, Mfsd8, Micu2, Mir214, Mir503hg, Mlip, Morf4l1, Mpzl3, Mrgprd, mt-Co1, mt-Rnr2, Mtg1, Mto1, Mybpc3, Myh10, Myh6, Myl2, Myl7, Mylk3, Myoz2, Mypn,
Nebl, Nek6, Nexn, Ngf, Nppb, Pdgfrb, Pepd, Phip, Pik3cg, Pla2g4a, Plec, Pmm2, Pnpla2, Polg, Ppara, Ppargc1b, Ppp1r13l, Ppp3r1, Pptc7, Prickle1, Ptcd2, Pten, Ptpn11, Raf1, Rangrf,
Rbm20, Rbpms, Rps6ka2, Rreb1, Ryr2, Scn5a, Scn8a, Serpinc1, Sgpl1, Sirt7, Slc6a6, Sod2, Sos1, Sptbn1, Sucla2, Synm, Tab1, Tatdn1, Tbc1d25, Tecrl, Terc, Tgfbr3, Tk2, Tmem11, Tmod1,
Tnnc1, Tnni3, Tnni3k, Tnnt2, Trex1, Trim54, Trpm2, Ttn, Ube4b, Uvrag, Vav2, Vav3, Vcl, Vegfa, Vps54, Xirp1, Xirp2

Exact source: MP:0000278
